Relations of Homo sapiens RAD51B in curated interaction databases, through Pathway Commons

RAD51B interacts with ABL1 (BioGRID) [PMID 19657362]; ADAMTS4 (IntAct/BioGRID) [PMID 28514442, 33961781]; ANAPC5 (BioGRID) [PMID 33961781]; ANKHD1 (BioGRID) [PMID 33961781]; APAF1 (BioGRID) [PMID 33961781]; ARL4C (IntAct/BioGRID) [PMID 28514442, 33961781]; ATR (DIP) [PMID 24005329]; BAGE2 (BioGRID) [PMID 33961781]; BANP (BioGRID) [PMID 33961781]; BRCA1 (IntAct/BioGRID) [PMID 29656893]; C15orf39 (BioGRID) [PMID 33961781]; C5orf34 (BioGRID) [PMID 33961781]; CD300LB (BioGRID) [PMID 33961781]; CUL7 (BIND) [PMID 14595808]; DKKL1 (IntAct/BioGRID) [PMID 28514442, 33961781]; DSCC1 (BioGRID) [PMID 33961781]; FAM9B (IntAct/BioGRID) [PMID 25416956]; FANCD2 (DIP) [PMID 24005329]; FANCI (DIP) [PMID 24005329]; H1-0 (IntAct/HPRD) [PMID 4595808, 14595808]; H1-1 (BIND) [PMID 14595808]; H2BC10 (IntAct/HPRD) [PMID 14595808]; H2BC26 (BIND) [PMID 14595808]; H2BC4 (IntAct/HPRD) [PMID 14595808]; H2BC6 (IntAct/HPRD) [PMID 14595808].
RAD51B interacts with H2BC7 (IntAct/HPRD) [PMID 14595808]; H2BC8 (IntAct/HPRD) [PMID 14595808]; H3-4 (BIND) [PMID 14595808]; H3C1 (IntAct/HPRD) [PMID 14595808]; H3C10 (IntAct/HPRD) [PMID 14595808]; H3C11 (IntAct/HPRD) [PMID 14595808]; H3C12 (IntAct/HPRD) [PMID 14595808]; H3C2 (IntAct/HPRD) [PMID 14595808]; H3C3 (IntAct/HPRD) [PMID 14595808]; H3C4 (IntAct/HPRD) [PMID 14595808]; H3C6 (IntAct/HPRD) [PMID 14595808]; H3C7 (IntAct/HPRD) [PMID 14595808]; H3C8 (IntAct/HPRD) [PMID 14595808]; H4C1 (BIND/IntAct) [PMID 14595808]; H4C11 (BIND/IntAct) [PMID 14595808]; H4C12 (BIND/IntAct) [PMID 14595808]; H4C13 (BIND/IntAct) [PMID 14595808]; H4C14 (BIND/IntAct) [PMID 14595808]; H4C15 (BIND/IntAct) [PMID 14595808]; H4C16 (BIND/IntAct) [PMID 14595808]; H4C2 (BIND/IntAct) [PMID 14595808]; H4C3 (BIND/IntAct) [PMID 14595808]; H4C4 (BIND/IntAct) [PMID 14595808]; H4C5 (BIND/IntAct) [PMID 14595808]; H4C6 (BIND/IntAct) [PMID 14595808].
RAD51B interacts with H4C8 (BIND/IntAct) [PMID 14595808]; H4C9 (BIND/IntAct) [PMID 14595808]; HELQ (IntAct/DIP/BioGRID) [PMID 24005329]; HNRNPL (BioGRID) [PMID 28611215]; KLRC2 (BioGRID) [PMID 33961781]; MAPRE2 (BioGRID) [PMID 33961781]; MEOX2 (BioGRID) [PMID 32296183]; MTR (BioGRID) [PMID 33961781]; MUC20 (IntAct/BioGRID) [PMID 28514442, 33961781]; N4BP2L2 (BioGRID) [PMID 33961781]; NUF2 (BioGRID) [PMID 33961781]; PMS1 (BioGRID) [PMID 33961781]; PRKACB (BioGRID) [PMID 33961781]; PRKACG (BioGRID) [PMID 33961781]; PRKN (BioGRID) [PMID 35256949]; PRPF6 (BioGRID) [PMID 33961781]; RAD51 (BioGRID/HPRD) [PMID 12427746, 15065660, 16395335, 33961781]; RAD51C (BIND/IntAct/DIP/BioGRID/HPRD) [PMID 9469824, 11744692, 11751635, 11751636, 11842112, 11842113 and 12 more]; RAD51D (IntAct/DIP/BioGRID/HPRD) [PMID 11744692, 11751635, 11842113, 16395335, 24005329, 33961781 and 1 more]; RPA1 (DIP) [PMID 24005329]; RPAIN (IntAct/BioGRID) [PMID 32296183]; SATB2 (BioGRID) [PMID 33961781]; SPDL1 (BioGRID) [PMID 30258100]; SWSAP1 (IntAct/BioGRID) [PMID 21965664]; TBC1D2B (BioGRID) [PMID 33961781].
RAD51B interacts with TPT1 (BioGRID) [PMID 28846114]; XRCC2 (IntAct/DIP/BioGRID/HPRD) [PMID 11744692, 11751635, 11842113, 16395335, 24005329, 26186194 and 2 more]; ZNHIT6 (BioGRID) [PMID 33961781].
RAD51B is in a complex with RAD51C (IntAct/CORUM) [PMID 11744692, 11751635, 11751636, 11842113, 14681455, 15141025 and 3 more]; RAD51D (IntAct/CORUM) [PMID 11744692, 11751635, 11842113, 14681455, 15141025, 23149936 and 2 more]; XRCC2 (IntAct/CORUM) [PMID 11744692, 11751635, 11842113, 14681455, 15141025, 23149936 and 2 more]; XRCC3 (CORUM) [PMID 11744692].